# oxaloacetate transmembrane transporter activity

Organism: Homo sapiens
Source: Gene Ontology annotations
Aspect: molecular function
Evidence codes: IBA biological aspect of ancestor; IDA direct assay

Enables the transfer of oxaloacetate, the anion of oxobutanedioic acid, from one side of a membrane to the other.

Genes annotated directly (2):
- UCP2 (uncoupling protein 2): enables, IDA PMID:24395786
- SLC25A10 (solute carrier family 25 member 10): enables, IBA

Identifier: GO:0015131
Parent terms: is a C4-dicarboxylate transmembrane transporter activity
